Organism: Homo sapiens
Source: LncTarD

Positively regulated targets (4):
- CDK1 (cyclin dependent kinase 1): Non-small cell lung cancer, transcriptional regulation, chemoresistance(+);apoptosis process(-); PMID 31173293
- G6PD (glucose-6-phosphate dehydrogenase): Osteosarcoma, ceRNA(miR-1207-5p), cell growth(+); PMID 32346295
- AGGF1 (angiogenic factor with G-patch and FHA domains 1): Hepatocellular carcinoma, cancer progression(+);angiogenesis(+);cell proliferation(+);cell migration(+);cell invasion(+);AKT/mTOR signaling pathway(+); PMID 30710550
- SOX4 (SRY-box transcription factor 4): Non-small cell lung cancer, cell proliferation(+);apoptosis process(-); PMID 31378892

Negatively regulated targets (1):
- miR-1227-5p: Osteosarcoma, sponge, cell metastasis(+);cell proliferation(+);cell invasion(+); PMID 32082982

Regulator (lncRNA or gene): OR3A4P (olfactory receptor family 3 subfamily A member 4 pseudogene)
